Therapeutic Target Database, clinical trial target

Drugs by highest clinical status
Phase 3: Curcumin (inhibitor)
Patented: PMID27376512-Compound-MTC-424 (inhibitor); PMID27376512-Compound-MTC-427 (inhibitor); PMID27376512-Compound-MTC-422  (inhibitor); PMID27376512-Compound-MTC-423 (inhibitor)
Investigative: NSC-622444 (inhibitor); NSC-138419 (inhibitor); NSC-319745 (inhibitor); NSC-348926 (inhibitor); NSC-401077 (inhibitor); S-tubercidinylhomocysteine (inhibitor); NSC-106084 (inhibitor); NSC-154957 (inhibitor); NSC-54162 (inhibitor); NSC-57893 (inhibitor); NSC-56071 (inhibitor); NSC-137546 (inhibitor); NSC-623548 (inhibitor); NSC-345763 (inhibitor); NSC-158324 (inhibitor); (L-)-S-adenosyl-L-homocysteine (inhibitor); NSC-622445 (inhibitor)

Function: DNA methylation is coordinated with methylation of histones. May preferentially methylates nucleosomal DNA within the nucleosome core region. May function as transcriptional co-repressor by associating with CBX4 and independently of DNA methylation. Seems to be involved in gene silencing. In association with DNMT1 and via the recruitment of CTCFL/BORIS, involved in activation of BAG1 gene expression by modulating dimethylation of promoter histone H3 at H3K4 and H3K9. Isoforms 4 and 5 are probably not functional due to the deletion of two conserved methyltransferase motifs. Function as transcriptional corepressor by associating with ZHX1. Required for DUX4 silencing in somatic cells. Required for genome-wide de novo methylation and is essential for the establishment of DNA methylation patterns during development.
EC number: EC 2.1.1.37
Class: Methyltransferase
Synonyms: M.HsaIIIB; Dnmt3b; DNA methyltransferase HsaIIIB; DNA methyltransferase 3B; DNA MTase HsaIIIB; DNA (cytosine-5)-methyltransferase 3B
Gene: DNMT3B
Target: DNA [cytosine-5]-methyltransferase 3B (DNMT3B)
